Organism: Mus musculus
Source: singleCellBase
Tissue: Tonsil

Markers, PMID 29967419 (5):
- Fcna (ficolin A)
- Mafb (MAF bZIP transcription factor B)
- S100a8 (S100 calcium binding protein A8 (calgranulin A))
- S100a9 (S100 calcium binding protein A9 (calgranulin B))
- Vcan (versican)

Cell type: Myeloid cells, Tonsil
Subtypes: Monocyte and macrophage-related genes
Papers: Human in vivo-generated monocyte-derived dendritic cells and macrophages cross-present antigens through a vacuolar pathway
